Organism: Schizosaccharomyces pombe
Source: PomBase single-locus phenotype annotations

Genes whose perturbation gives this phenotype (14):
- aps1 (diadenosine 5',5'''-p1,p6-hexaphosphate hydrolase Aps1): aps1+ (wild_type, Overexpression, cell growth assay) PMID:12387729
- but1 (thioredoxin family protein But1): but1+ (wild_type, Overexpression, cell growth assay) PMID:17530441
- byr1 (MAP kinase kinase Byr1): byr1delta (deletion, cell growth assay) PMID:9135147; byr1delta (deletion, cell growth assay) PMID:3042386
- ccr1 (NADPH--hemoprotein reductase): ccr1+ (wild_type, Overexpression, cell growth assay) PMID:23737303
- grx3 (CIA machinery monothiol glutaredoxin Grx3): grx3+ (wild_type, Overexpression, cell growth assay) PMID:16258244
- mxr2 (peptide-methionine (R)-S-oxide reductase Mxr2): mxr2+ (wild_type, Overexpression, cell growth assay) PMID:23456650
- pca1 (metacaspase Pca1): pca1+ (wild_type, Overexpression, cell growth assay) PMID:17898859
- pmk1 (MAP kinase Pmk1): pmk1delta (deletion, cell growth assay) PMID:8943330
- pyk1 (pyruvate kinase): pyk1-T343A (amino_acid_mutation, Not assayed or wild type, cell growth assay) PMID:32319721
- rst2 (DNA-binding transcription factor, glucose starvation sensing, Rst2): rst2delta (deletion, cell growth assay) PMID:41154583
- scr1 (DNA-binding transcription repressor, glucose sensing, Scr1): scr1delta (deletion, cell growth assay) PMID:41154583
- sdu1 (PPPDE peptidase family protein): mug67+ (wild_type, Overexpression, cell growth assay) PMID:24313451
- spk1 (MAP kinase Spk1): spk1delta (deletion, cell growth assay) PMID:9135147
- txl1 (thioredoxin-1-like protein Txl1): txl1+ (wild_type, Overexpression, cell growth assay) PMID:17668038

Phenotype: increased cell population growth rate on glucose carbon source
A cell population phenotype in which a cell population in the vegetative growth phase of the life cycle grows at a faster rate than normal in a medium containing glucose as the carbon source.
Identifier: FYPO:0000637
Synonyms: fast cell population growth on glucose carbon source; increased vegetative cell population growth rate on glucose carbon source
Parent terms: is a increased cell population growth rate; is a increased vegetative cell population growth
